# PROTEIN QUALITY CONTROL AND DNA REPAIR

Organism: Homo sapiens
Source: Enrichr library CM4AI U2OS Protein Localization Assemblies
Set type: subunits of a protein complex or assembly
Resource: https://cm4ai.org/

Genes (23):
ANKRD13D BTBD9 CSTF1 DAZAP1 DDI2 DDX1 ENTREP3 ITCH MAPK3 MPG MPLKIP RAD23A RAD23B RCBTB1 RTCB SMURF1 SYN2 TBP TRIM35 UBE3A UBR5 WIZ WRNIP1
